GO term: positive regulation of fibroblast migration
Species: Rattus norvegicus
Database: Gene Ontology annotations
Description: Any process that increases the rate, frequency or extent of fibroblast cell migration. Fibroblast cell migration is accomplished by extension and retraction of a pseudopodium.
Identifier: GO:0010763
Synonyms: positive regulation of fibroblast cell migration
Parent terms: is a regulation of fibroblast migration; is a positive regulation of cell migration
Regulates: positively regulates fibroblast migration
Child terms with annotated genes: positive regulation of hepatic stellate cell migration (3)
Aspect: biological process
Evidence codes: IDA direct assay; IEA electronic annotation; IMP mutant phenotype; ISO sequence orthology; ISS sequence or structural similarity

Genes annotated directly (19):
- Actr3 (actin related protein 3): involved in, IMP PMID:20566646
- Ager (advanced glycosylation end product-specific receptor): involved in, IMP PMID:19959167
- Akt1 (AKT serine/threonine kinase 1): acts upstream of or within, ISO
- Bag4 (BAG cochaperone 4): involved in, ISO
- Ddr2 (discoidin domain receptor tyrosine kinase 2): involved in, IEA; ISO
- Dmtn (dematin actin binding protein): involved in, IEA; ISO
- Fgfr1 (Fibroblast growth factor receptor 1): involved in, IMP PMID:12176960
- Itgb1 (integrin subunit beta 1): involved in, ISO
- Itgb3 (integrin subunit beta 3): acts upstream of or within, ISO | involved in, IMP PMID:10869268; IEA
- Mmp1 (matrix metallopeptidase 1): involved in, IMP PMID:19465549
- Pak1 (p21 (RAC1) activated kinase 1): involved in, IDA PMID:18931661
- Pak3 (p21 (RAC1) activated kinase 3): involved in, IMP PMID:23818969
- Prkce (protein kinase C, epsilon): involved in, ISS; ISO
- Ptk2 (protein tyrosine kinase 2): involved in, ISO
- Slc8a1 (solute carrier family 8 member A1): involved in, IMP PMID:19770194
- Tgfb1 (transforming growth factor, beta 1): acts upstream of or within, ISO | involved in, ISS; IEA; ISO
- Thbs1 (thrombospondin 1): involved in, IEA; ISO
- Tsc2 (TSC complex subunit 2): involved in, IMP PMID:20530489
- Uts2 (urotensin 2): involved in, IDA PMID:18475149

Further genes annotated to more specific terms (3):
- Akap12 (A-kinase anchoring protein 12)
- Acta2 (actin alpha 2, smooth muscle)
- Mrtfa (myocardin related transcription factor A)
